Disease: Contrast-Induced Nephropathy
Species: Rattus norvegicus
Database: Rat Genome Database disease ontology annotations
Description: Impairment of renal function within 48-72 hours of intravenous contrast administration.
Identifier: DOID:9005666
Synonyms: CIN; contrast nephropathy
Parent terms: is a acute kidney failure
Evidence codes: IDA direct assay; IEP expression pattern; ISO sequence orthology

Genes annotated directly (16):
- Casp12 (caspase 12): treatment, IEP PMID:27781957
- Casp3 (caspase 3): treatment, IDA PMID:27781957
- Crp (C-reactive protein): ISO PMID:23102387
- Ddit3 (DNA-damage inducible transcript 3): treatment, IEP PMID:27781957
- Ece1 (endothelin converting enzyme 1): IEP PMID:18385664
- Havcr1 (hepatitis A virus cellular receptor 1): IEP PMID:23335628
- Hspa5 (heat shock protein family A (Hsp70) member 5): treatment, IEP PMID:27781957
- Il1b (interleukin 1 beta): IDA PMID:22094062
- Lcn2 (lipocalin 2): IEP PMID:23085980; IEP PMID:23335628
- Mapk8 (mitogen-activated protein kinase 8): treatment, IDA PMID:27781957
- Mir188 (microRNA 188): IEP PMID:27528406; ISO PMID:27528406
- Mir30a (microRNA 30a): IEP PMID:27528406; ISO PMID:27528406
- Mir30e (microRNA 30e): IEP PMID:27528406; ISO PMID:27528406
- Mpo (myeloperoxidase): IDA PMID:20722568
- Nppa (natriuretic peptide A): ISO PMID:19298916
- Nppb (natriuretic peptide B): ISO PMID:20438292
